AKT2 (AKT serine/threonine kinase 2)
Homo sapiens, PTMsigDB

Category: kinase substrate sites from in vitro kinase-to-phosphosite screens

Substrates and sites (64):
- CHERP (calcium homeostasis endoplasmic reticulum protein): S904
- SON (SON DNA and RNA binding protein): S2011
- CAPN2 (calpain 2): T464
- RELCH (RAB11 binding and LisH domain, coiled-coil and HEAT repeat containing): S180
- SERBP1 (SERPINE1 mRNA binding protein 1): S205
- RREB1 (ras responsive element binding protein 1): S1167
- IRF2BPL (interferon regulatory factor 2 binding protein like): S657
- KHDRBS1 (KH RNA binding domain containing, signal transduction associated 1): S18
- INF2 (inverted formin 2): S1204
- RBM14 (RNA binding motif protein 14): S520
- AKT1 (AKT serine/threonine kinase 1): T246; T250
- SRSF6 (serine and arginine rich splicing factor 6): S301
- EIF3J (eukaryotic translation initiation factor 3 subunit J): S20
- TBC1D4 (TBC1 domain family member 4): S588; S688
- DUS3L (dihydrouridine synthase 3 like): T240
- AKT2 (AKT serine/threonine kinase 2): S126; S302; S474; S478; T306; T309; T313
- MTHFD1 (methylenetetrahydrofolate dehydrogenase, cyclohydrolase and formyltetrahydrofolate synthetase 1): S490
- PARD3 (par-3 family cell polarity regulator): S837
- PLEKHO2 (pleckstrin homology domain containing O2): S340
- AKT3 (AKT serine/threonine kinase 3): T309
- ZC3H18 (zinc finger CCCH-type containing 18): T611
- TUFM (Tu translation elongation factor, mitochondrial): T107
- ZC3H14 (zinc finger CCCH-type containing 14): S290
- GOLGA4 (golgin A4): S41
- POLR2M (RNA polymerase II subunit M): S179
- TCF3 (transcription factor 3): S530
- PDIA4 (protein disulfide isomerase family A member 4): S470
- NDRG1 (N-myc downstream regulated 1): S249
- ARHGEF12 (Rho guanine nucleotide exchange factor 12): S1269
- ARFGAP3 (ARF GTPase activating protein 3): S323
- PLEKHA5 (pleckstrin homology domain containing A5): S302
- ACOT1 (acyl-CoA thioesterase 1): T56
- NEK9 (NIMA related kinase 9): T333
- CCDC6 (coiled-coil domain containing 6): S351
- ANXA5 (annexin A5): T8
- COPE (coat protein complex I subunit epsilon): S99
- CDC42EP4 (CDC42 effector protein 4): S239
- DDX17 (DEAD-box helicase 17): S492
- ERBIN (erbb2 interacting protein): S1158
- SNX6 (sorting nexin 6): S316
- CEP170 (centrosomal protein 170): S881
- PIH1D1 (PIH1 domain containing 1): S173
- H3-5 (H3.5 histone): T45
- RANBP3 (RAN binding protein 3): S58
- GNL3L (G protein nucleolar 3 like): S513
- NCOR2 (nuclear receptor corepressor 2): S67
- FAH (fumarylacetoacetate hydrolase): S95
- ZFC3H1 (zinc finger C3H1-type containing): S42
- TRIT1 (tRNA isopentenyltransferase 1): S127
- RBM7 (RNA binding motif protein 7): S136
- IRF2BP2 (interferon regulatory factor 2 binding protein 2): S455
- SRSF10 (serine and arginine rich splicing factor 10): S133
- PLEC (plectin): S4249
- TBXA2R (thromboxane A2 receptor): S331
- HSPA4 (heat shock protein family A (Hsp70) member 4): S76
- MINK1 (misshapen like kinase 1): S681
- HSP90AB1 (heat shock protein 90 alpha family class B member 1): S452
- PRRC2A (proline rich coiled-coil 2A): S456
- PRRC2B (proline rich coiled-coil 2B): S1132
- DYNC1H1 (dynein cytoplasmic 1 heavy chain 1): S4162
- ACTN4 (actinin alpha 4): T69
- METTL1 (methyltransferase 1, tRNA methylguanosine): S27
- ARFIP2 (ARF interacting protein 2): S222
- SQSTM1 (sequestosome 1): S28
